Gene set: cranio-facial dystonia
Species: Homo sapiens
Database: Harmonizome dataset DISEASES Text-mining Gene-Disease Association Evidence Scores
Description: A focal dystonia that is characterized as dystonia that affects the muscles of the head, face, and neck. (Human Disease Ontology, DOID_0050845)
Set type: disease
Association: gene-disease associations from automated text-mining of biomedical literature
Measurement: association by text-mining

Genes (8):
FOXC2 THAP1 CAMP SOX18 FOXC1 PTS GCH1 FOXP2
